Disease: Joubert Syndrome 2
Species: Homo sapiens
Database: Alliance of Genome Resources disease annotations
Description: A Joubert syndrome characterized by molar tooth sign on brain MRI, hypotonia, developmental delay, oculomotor apraxia, and breathing abnormalities that has material basis in mutation in the TMEM216 gene on chromosome 11q12.2.
Identifier: DOID:0110988
Synonyms: Cerebellooculorenal syndrome 2; CORS2; JBTS2; JOUBERT SYNDROME TYPE 2
Parent terms: is a Joubert syndrome; is a cystic kidney disease; is a Eye Abnormalities
Evidence codes: IAGP association of genotype and phenotype

Associated genes (1):
- TMEM216 (transmembrane protein 216): implicated, IAGP PMID:20036350; IAGP
